cerebral cortex cell migration (GO:0021795)
Homo sapiens, miEAA, GO Annotations indirect mature

microRNAs (70):
- hsa-miR-106a-3p
- hsa-miR-1237-3p
- hsa-miR-1248
- hsa-miR-1277-5p
- hsa-miR-130a-3p
- hsa-miR-130b-3p
- hsa-miR-15a-5p
- hsa-miR-15b-5p
- hsa-miR-16-5p
- hsa-miR-17-5p
- hsa-miR-190a-3p
- hsa-miR-195-5p
- hsa-miR-196a-5p
- hsa-miR-197-3p
- hsa-miR-301a-3p
- hsa-miR-301b-3p
- hsa-miR-3140-5p
- hsa-miR-3155a
- hsa-miR-3155b
- hsa-miR-3163
- hsa-miR-3177-5p
- hsa-miR-3183
- hsa-miR-3616-5p
- hsa-miR-3666
- hsa-miR-3667-3p
- hsa-miR-3668
- hsa-miR-374c-5p
- hsa-miR-3922-5p
- hsa-miR-3925-3p
- hsa-miR-3929
- hsa-miR-4295
- hsa-miR-4452
- hsa-miR-4478
- hsa-miR-454-3p
- hsa-miR-4540
- hsa-miR-4680-3p
- hsa-miR-4723-3p
- hsa-miR-4732-5p
- hsa-miR-4753-5p
- hsa-miR-4755-3p
- hsa-miR-4795-5p
- hsa-miR-484
- hsa-miR-493-5p
- hsa-miR-5011-5p
- hsa-miR-513c-5p
- hsa-miR-514b-5p
- hsa-miR-515-5p
- hsa-miR-519a-3p
- hsa-miR-519b-3p
- hsa-miR-519c-3p
- hsa-miR-519e-5p
- hsa-miR-520f-5p
- hsa-miR-554
- hsa-miR-5580-3p
- hsa-miR-573
- hsa-miR-590-3p
- hsa-miR-655-3p
- hsa-miR-6734-3p
- hsa-miR-6758-5p
- hsa-miR-6769b-3p
- hsa-miR-6780a-3p
- hsa-miR-6832-5p
- hsa-miR-6838-3p
- hsa-miR-6856-5p
- hsa-miR-6868-3p
- hsa-miR-6881-3p
- hsa-miR-7110-3p
- hsa-miR-7111-3p
- hsa-miR-766-3p
- hsa-miR-7852-3p
